Organism: Homo sapiens
Source: DisGeNET, all sources
Class: Disease or Syndrome

Score 0.3 or more (1):
- XIAP (X-linked inhibitor of apoptosis)

Score below 0.1, mostly text-mined (13):
- SH2D1A (SH2 domain containing 1A)
- APCS (amyloid P component, serum)
- NOD2 (nucleotide binding oligomerization domain containing 2)
- ALPI (alkaline phosphatase, intestinal)
- ALPP (alkaline phosphatase, placental)
- CD47 (CD47 molecule)
- DPEP1 (dipeptidase 1)
- IAPP (islet amyloid polypeptide)
- IL18 (interleukin 18)
- NPC1 (NPC intracellular cholesterol transporter 1)
- TNF (tumor necrosis factor)
- ACAD8 (acyl-CoA dehydrogenase family member 8)
- MAGT1 (magnesium transporter 1)

Disease: Lymphoproliferative Syndrome, X-Linked, 2
UMLS: C1845076
